# synapse organization

Organism: Sus scrofa
Source: Gene Ontology annotations
Aspect: biological process
Evidence codes: IBA biological aspect of ancestor; IEA electronic annotation; ISS sequence or structural similarity

A process that is carried out at the cellular level which results in the assembly, arrangement of constituent parts, or disassembly of a synapse, the junction between a neuron and a target (neuron, muscle, or secretory cell).

Genes annotated directly (2):
- CBLN1 (cerebellin 1 precursor): involved in, ISS
- NBEA (neurobeachin): involved in, IBA; IEA

Genes annotated directly: involved in, IEA (16):
APP, C1QA, CBLN2, CD2AP, CHRD, CHRNA7, CTNND2, GPHN, L1CAM, LMX1A, NLGN3, PSEN1, PTPRF, SEMA3E, SLC1A1, SPTB

Genes annotated directly: involved in, IBA (16):
PTK7 HMCN2 SNCA LRP4 PPFIA1 SNCG DRP2 CNTN4 NCAM1 PPFIA4 SHANK1 OBSCN PRRT1 SYN2 PPFIA2 PPFIA3

Further genes annotated to more specific terms (165):
SYBU, CADM1, NRP1, SDK1, GABRG1, ITGA3, RIMS1, INSYN1, SLITRK2, TENM1, GABRA1, MAP2K1, CDH6, ACTE1, CX3CR1, SEZ6L2, RAB3A, PCDH17, DBNL, ACTBL2, EFHC2, PLXNA2, RSL1D1, EFNA5, DAG1,
TENM4, CLSTN2, CNKSR2, ERBB4, ERC2, ROBO2, GABRG3, CTTN, NPAS4, A0A286ZPC5, LHFPL4, C1QL3, ERBB3, ZNF365, ELFN2, PLXNB3, DOCK10, DVL1, PLXNB1, SLITRK5, WASF3, PLXNC1, TREM2, LRFN5, CASP3,
CRKL, EZR, XKR8, MUSK, INA, CDH9, LNX1, MYO9A, LRFN1, AGRN, NEFL, A0A287BC42, PTPRD, C3, CDC42, EPHB3, DLGAP4, ERC1, SRGAP2, TENM2, MPP2, HAPLN4, BSN, SHISA7, LRRC4C,
GABRE, ARHGAP39, ARHGAP44, PLXNA4, CNTNAP1, GRID2, RAF1, EGFLAM, ELFN1, PLXNB2, PALM, BCAN, A0A287A4G3, ADAM10, UTRN, NRXN1, LINGO2, ACTB, LRRC4, CHRNB1, C1QC, SYNGAP1, NEFH, F2R, FNTA,
ZDHHC2, ADGRF1, NLGN1, NTNG1, FBXO45, NEDD4, PLXND1, FLRT3, GABPA, TMEM108, CAP1, NRXN3, PPFIBP2, SPTBN2, DLG5, LRRC4B, IL1RAP, GABRA5, DLG1, KIRREL3, NTNG2, PLXNA1, TLN2, PRICKLE1, DCTN1,
CDH10, DLGAP3, FILIP1, SLITRK3, GABRA4, WNT7A, GABRA6, LGI2, GABRB3, RAC3, C1QL1, GABRA3, CAP2, SEZ6, LRFN4, SRCIN1, GABRG2, PDZRN3, TANC2, CBLN4, CRK, EPHB1, C5AR1, DLG2, GPC4,
CNTN5, TENM3, EPHA4, C1QL4, CNTN2, CDH2, PLXNA3, SLITRK1, ACTL8, LAMA5, C1QL2, LRRK2, SEZ6L, RIMS3, WASF2

Identifier: GO:0050808
Synonyms: synapse organisation
Parent terms: is a cell junction organization
Child terms with annotated genes: synapse assembly (59); neuromuscular junction development (17); establishment of synaptic specificity at neuromuscular junction (1); synapse maturation (9); neurotransmitter-gated ion channel clustering (4); presynaptic membrane organization (4); synapse pruning (8); presynapse organization (12); postsynapse organization (61); maintenance of synapse structure (22); synaptic membrane adhesion (32); modification of synaptic structure (9); multiple spine synapse organization (1); presynaptic active zone organization (7)
